Organism: Rattus norvegicus
Source: MSigDB C2, Enrichment Map gene sets
Note: members projected from human orthologs

Genes (20):
- Apaf1 (apoptotic peptidase activating factor 1)
- Arhgdib (Rho GDP dissociation inhibitor beta)
- Birc2 (baculoviral IAP repeat-containing 2)
- Birc3 (baculoviral IAP repeat-containing 3)
- Casp1 (caspase 1)
- Casp2 (caspase 2)
- Casp3 (caspase 3)
- Casp4 (caspase 4)
- Casp6 (caspase 6)
- Casp7 (caspase 7)
- Casp8 (caspase 8)
- Casp9 (caspase 9)
- Dffa (DNA fragmentation factor subunit alpha)
- Dffb (DNA fragmentation factor subunit beta)
- Lmna (lamin A/C)
- Lmnb1 (lamin B1)
- Lmnb2 (lamin B2)
- Parp1 (poly (ADP-ribose) polymerase 1)
- Prf1 (perforin 1)
- Xiap (X-linked inhibitor of apoptosis)

Pathway: BIOCARTA_CASPASE_PATHWAY
